Organism: Homo sapiens
Source: Harmonizome dataset HMDB Metabolites of Enzymes
Set type: metabolite
Association: protein-metabolite associations by manual literature curation
Measurement: association by literature curation

Genes (8):
- ALDOA (aldolase, fructose-bisphosphate A)
- ALDOB (aldolase, fructose-bisphosphate B)
- ALDOC (aldolase, fructose-bisphosphate C)
- FBP1 (fructose-bisphosphatase 1)
- FBP2 (fructose-bisphosphatase 2)
- PFKL (phosphofructokinase, liver type)
- PFKM (phosphofructokinase, muscle)
- PFKP (phosphofructokinase, platelet)

Gene list: Fructose 1,6-bisphosphate
Link: http://www.hmdb.ca/metabolites/HMDB01058
